Organism: Rattus norvegicus
Source: Gene Ontology annotations
Aspect: biological process
Evidence codes: IEA electronic annotation; ISO sequence orthology; ISS sequence or structural similarity

Genes annotated directly (2):
- Pnpt1 (polyribonucleotide nucleotidyltransferase 1): involved in, IEA; ISO
- Trmt10c (tRNA methyltransferase 10C, mitochondrial RNase P subunit): involved in, ISS; IEA; ISO

Further genes annotated to more specific terms (2):
- Hsd17b10 (hydroxysteroid (17-beta) dehydrogenase 10)
- Prorp (protein only RNase P catalytic subunit)

GO term: mitochondrial RNA 5'-end processing
Any process involved in forming the mature 5' end of an RNA molecule transcribed from a mitochondrial genome; occurs in the mitochondrion.
Identifier: GO:0000964
Parent terms: is a mitochondrial RNA processing; is a RNA 5'-end processing
Child terms with annotated genes: mitochondrial tRNA 5'-end processing (3)
